Transcription factor: MBNL2 (muscleblind like splicing regulator 2)
Species: Homo sapiens
Database: ChEA3 tissue library, liver
Content: genes co-expressed with the factor in samples of this tissue

Co-expressed genes (300):
GAREM1, KDSR, CDC37L1, PLSCR4, WDR72, SOWAHC, MICU3, TRMT11, SERPINB8, GK, HOOK1, SPATA6L, PRKAA1, CP, ETS2, KLF11, IFNAR1, HGF, A1CF, PTPN3, CCDC50, LARP1B, EDNRB, AGTR1, TMEM33,
UFL1, PITPNB, CD302, VNN3P, NR5A2, SLC16A7, USP38, SOCS6, MYO1B, TBX15, SLC30A1, FNDC3A, LPO, RFFL, LARP4, OTUD4, CASP4, IGF1, SLC7A2, MAP3K2, BLNK, NAMPT, HPS5, GCH1, DHODH,
ERLIN1, CPNE8, CCDC71L, SGMS2, PPARGC1A, FAM110C, F9, SLC38A2, BCO2, C9, MASP1, RNFT1, YPEL2, TRIB1, LRG1, SDC4, MMAA, ENPEP, SGPP1, MBL2, ABLIM3, YAF2, LYSMD3, CFH, ZBTB21,
ARK2C, FHIP2A, SAR1B, ATP13A3, RAB27A, LEPR, SLC41A2, STAT3, C8B, ABHD13, GOLPH3, FOXO1, RNF152, CPEB4, SERPINA10, RPRD1B, ARHGEF12, ZCCHC2, VNN1, ITGA1, RGPD2, LIN7C, C6, YTHDC2, TRAPPC8,
CPN1, NCOA7, ARL5B, SNX10, C9orf72, LONRF3, NADK2, RNF180, RASGEF1B, SOS2, LONP2, CLPX, C4BPB, RUFY3, SEC24B, MIX23P3, ZNF24, PYROXD1, MCL1, PCCA, TMED5, ABCA6, PLPP3, PLPP6, ETNK1,
RP11-530N7.2, TRPM8, TDRD15, CPED1, MANEA, LPIN2, IBTK, CPN2, RETREG1, XRN1, ASAH2B, SLC9B2, SPPL2A, MTRR, CFL2, NHLRC2, PLEKHA1, ZNF770, PXDC1, DUSP16, ZSWIM6, PROX1, ARHGEF26, PUS10, MTUS1,
MARCHF1, PSMD12, SAMD4A, EPB41L4B, GPAT3, NSUN6, SRD5A1, NFIA, CPEB3, SS18, ABHD18, SLC13A5, ACSL1, ZNRF2, SCML1, RAB21, SLC17A2, GYS2, NRG1, SEPSECS, CTC-281F24.3, LMBRD2, TAPT1, IL1RN, COLEC10,
SUCLG2, KCNT2, PDZD8, ITIH4, TPST1, IPMK, PDLIM5, CFHR3, CCNT2, DTWD2, MIER1, SULT2A1, GCLM, PIK3C2G, AADAC, IFT88, CLDN12, PDE3B, LMAN1, MAPK8, AHR, UBR3, SOX5, ABCA8, UGP2,
SOCS2, GC, RP11-64D22.1, SALL1, ZNF800, CYP3A5, MTND4P19, LRRC40, ABCA5, PLIN2, ZC2HC1C, PEX13, SEH1L, STRN3, ABCA10, TMED7, SERBP1P6, SORL1, CMTR2, PALM2AKAP2, NNMT, SLC39A14, MCC, SORBS1, MON2,
SLCO1B1, RUNDC3B, HSD17B4, NDUFS1, SETD7, RORA, CTBS, CNIH1, DPYD, CYP2C58P, RBMXL1, C8A, LPGAT1, WEE1, NR1H4, GOT1, ITCH, ST3GAL6, ACADM, ST6GAL1, PPM1A, CREBL2, TLCD4, NKIRAS1, OSBPL11,
TMEM106B, SAMD5, RP1-37M3.8, N4BP2L1, CHUK, SLC2A2, GBP1, KICS2, TBC1D15, KCND3, EGLN1, RNF13, IL7, DCUN1D4, NRBF2, CYP7B1, LURAP1L, SLC35D1, ITSN1, MPC1, PLSCR1, CFHR2, CYP2C9, EPM2AIP1, PPTC7,
COL25A1, CDH19, IL1RAP, L3MBTL4, SLC22A3, PDSS2, MAN1A1, AK3, CACNB2, ADGRL2, ARHGAP12, CLOCK, AOX1, CREM, SLC25A46, SMAD4, SPATA13, FGG, ABCA9, PPP2R1B, ALAS1, BLTP3B, NIPAL1, ABCD3, PNRC1
